Organism: Mus musculus (genes given as human orthologs)
Source: Harmonizome dataset MPO Gene-Phenotype Associations
Set type: phenotype
Association: gene-phenotype associations from phenotyping studies of knockout mice
Measurement: association by various assays depending on phenotype

Genes (11):
- SALL1 (spalt like transcription factor 1)
- EFNB2 (ephrin B2)
- SALL4 (spalt like transcription factor 4)
- SHH (sonic hedgehog signaling molecule)
- IFT172 (intraflagellar transport 172)
- PCSK5 (proprotein convertase subtilisin/kexin type 5)
- NOG (noggin)
- WNT5A (Wnt family member 5A)
- SFN (stratifin)
- GLI3 (GLI family zinc finger 3)
- RIPK4 (receptor interacting serine/threonine kinase 4)

Gene list: anal atresia
Link: http://www.informatics.jax.org/searches/Phat.cgi?id=MP:0003130
